Organism: Homo sapiens
Source: Enrichr library Orphanet Augmented 2021
Set type: genes associated with a disease
Resource: http://www.orphadata.org/

Genes (101):
- ABCA2 (ATP binding cassette subfamily A member 2)
- ABHD8 (abhydrolase domain containing 8)
- ACAP3 (ArfGAP with coiled-coil, ankyrin repeat and PH domains 3)
- ADGRB2 (adhesion G protein-coupled receptor B2)
- AGAP3 (ArfGAP with GTPase domain, ankyrin repeat and PH domain 3)
- AJM1 (apical junction component 1 homolog)
- ANKRD13B (ankyrin repeat domain 13B)
- AP2A1 (adaptor related protein complex 2 subunit alpha 1)
- APC2 (APC regulator of Wnt signaling pathway 2)
- ARFGAP1 (ARF GTPase activating protein 1)
- ARHGAP23 (Rho GTPase activating protein 23)
- B4GALT2 (beta-1,4-galactosyltransferase 2)
- BTBD2 (BTB domain containing 2)
- CADM4 (cell adhesion molecule 4)
- CCDC106 (coiled-coil domain containing 106)
- CENPB (centromere protein B)
- CERCAM (cerebral endothelial cell adhesion molecule)
- CIC (capicua transcriptional repressor)
- CTIF (cap binding complex dependent translation initiation factor)
- CTXN1 (cortexin 1)
- DLG4 (discs large MAGUK scaffold protein 4)
- DMPK (DM1 protein kinase)
- DNAJB2 (DnaJ heat shock protein family (Hsp40) member B2)
- DOHH (deoxyhypusine hydroxylase)
- DVL1 (dishevelled segment polarity protein 1)
- ERF (ETS2 repressor factor)
- EVI5L (ecotropic viral integration site 5 like)
- FAM171A2 (family with sequence similarity 171 member A2)
- FAM219A (family with sequence similarity 219 member A)
- FBXL19 (F-box and leucine rich repeat protein 19)
- FSCN1 (fascin actin-bundling protein 1)
- GIPC1 (GIPC PDZ domain containing family member 1)
- GIT1 (GIT ArfGAP 1)
- GJC2 (gap junction protein gamma 2)
- GLIS2 (GLIS family zinc finger 2)
- GNB2 (G protein subunit beta 2)
- GPC1 (glypican 1)
- GPSM1 (G protein signaling modulator 1)
- HCN2 (hyperpolarization activated cyclic nucleotide gated potassium and sodium channel 2)
- HDAC11 (histone deacetylase 11)
- HRAS (HRas proto-oncogene, GTPase)
- IRF2BP1 (interferon regulatory factor 2 binding protein 1)
- KLC2 (kinesin light chain 2)
- LLGL1 (LLGL scribble cell polarity complex component 1)
- LRFN4 (leucine rich repeat and fibronectin type III domain containing 4)
- LZTS2 (leucine zipper tumor suppressor 2)
- MAFK (MAF bZIP transcription factor K)
- MAP2K2 (mitogen-activated protein kinase kinase 2)
- MAP3K10 (mitogen-activated protein kinase kinase kinase 10)
- MAP7D1 (MAP7 domain containing 1)
- MAPK11 (mitogen-activated protein kinase 11)
- MAPK8IP1 (mitogen-activated protein kinase 8 interacting protein 1)
- MBD3 (methyl-CpG binding domain protein 3)
- MEGF8 (multiple EGF like domains 8)
- METRN (meteorin, glial cell differentiation regulator)
- MEX3D (mex-3 RNA binding family member D)
- MLLT1 (MLLT1 super elongation complex subunit)
- MTCH1 (mitochondrial carrier 1)
- MTSS2 (MTSS I-BAR domain containing 2)
- NACAD (NAC alpha domain containing)
- NACC1 (nucleus accumbens associated 1)
- NAT14 (N-acetyltransferase 14 (putative))
- NCDN (neurochondrin)
- NELFB (negative elongation factor complex member B)
- NLGN2 (neuroligin 2)
- NSMF (NMDA receptor synaptonuclear signaling and neuronal migration factor)
- NYAP1 (neuronal tyrosine phosphorylated phosphoinositide-3-kinase adaptor 1)
- PCBP4 (poly(rC) binding protein 4)
- PIP5K1C (phosphatidylinositol-4-phosphate 5-kinase type 1 gamma)
- PKD1 (polycystin 1, transient receptor potential channel interacting)
- PLEKHM2 (pleckstrin homology and RUN domain containing M2)
- PLXNB3 (plexin B3)
- PPP1R12C (protein phosphatase 1 regulatory subunit 12C)
- PRX (periaxin)
- PTDSS2 (phosphatidylserine synthase 2)
- PTPA (protein phosphatase 2 phosphatase activator)
- RAB11FIP3 (RAB11 family interacting protein 3)
- RFNG (RFNG O-fucosylpeptide 3-beta-N-acetylglucosaminyltransferase)
- RHBDL1 (rhomboid like 1)
- ROM1 (retinal outer segment membrane protein 1)
- SBF1 (SET binding factor 1)
- SCAF1 (SR-related CTD associated factor 1)
- SCARF2 (scavenger receptor class F member 2)
- SCRIB (scribble planar cell polarity protein)
- SH3GL1 (SH3 domain containing GRB2 like 1, endophilin A2)
- SHISA4 (shisa family member 4)
- SNTA1 (syntrophin alpha 1)
- TAOK2 (TAO kinase 2)
- TBC1D10B (TBC1 domain family member 10B)
- TMEM184B (transmembrane protein 184B)
- TMEM240 (transmembrane protein 240)
- TPRN (taperin)
- WIZ (WIZ zinc finger)
- ZBTB47 (zinc finger and BTB domain containing 47)
- ZC3H7B (zinc finger CCCH-type containing 7B)
- ZDHHC8 (zDHHC palmitoyltransferase 8)
- ZNF358 (zinc finger protein 358)
- ZNF579 (zinc finger protein 579)
- ZNF653 (zinc finger protein 653)
- ZNF865 (zinc finger protein 865)
- ZSWIM9 (zinc finger SWIM-type containing 9)

Gene set: Autosomal recessive spastic paraplegia type 44 ORPHA:320401
